Gene list: Refractory anemias
Species: Homo sapiens
Database: Enrichr library DisGeNET
Set type: genes associated with a disease
Resource: https://www.disgenet.org

Genes (265):
FTMT, CRIPTO3, RIMS2, MBL2, NRAS, ALDH1A1, REG1A, PIK3CB, CDC42, IL2RA, TGM1, BSG, MMP3, SLC51A, BTG2, GPX2, IL1B, AKR1B10, ALAS2, FOXP3, F13A1, HOXB2, EIF4EBP2, GABPA, TGFB1,
TNFRSF11A, FAS, TBX1, MMP1, ISG20, TGFA, POLD1, CDKN2D, HLA-C, YWHAE, PAK1, IL9, MTX1, CRABP1, FOSB, CHST3, TBXAS1, ALDH1A2, SP1, PRAM1, CASP3, HSD11B2, STRA6, EPO, LTA,
ALB, COL7A1, CDKN2A, GCG, UBA7, PPARA, ESR1, CSF1R, TNFRSF1B, RARS1, HPGDS, DNAJC2, RBL2, IFNG, RA10, FLT3, PIK3CD, RARG, NPHS2, CRABP2, CD34, MIR126, IL4, REXO1, ZFP42,
CP, BCL2, IFI27, TP53, CRYGD, NOLC1, RET, CDKN2B, MBL3P, CALB1, CDR3, PIK3CG, CDK5, TMED7-TICAM2, RUNX1T1, GDF15, LRPAP1, CDK6, GADD45B, NAT2, RAC1, IL23A, ZNRD2, EGFR, AGBL2,
CRP, RAMAC, AFP, EIF4EBP1, IL17A, CDK4, LTBR, CCND3, RAB27A, TRBV20OR9-2, POU2F1, JAK2, TNFSF13B, ISG15, MIR34A, GYPA, F2R, CD59, VIP, RBP2, NRIP1, TNC, PPARD, FGF4, FOS,
CRH, CASP7, TGIF1, HOXD8, TGM2, HLA-DRB4, LRAT, MOBP, HOXC6, CBL, DCTN6, JUN, TREM1, GFAP, TET2, SOD1, IL2, CCND1, MPO, APOE, CEBPB, STAT1, SMS, GLB1, CCR6,
JUNB, CCDC26, F13B, CHD7, PLB1, CAT, GDPD5, PAFAH1B1, HLA-DRB1, CTRB1, MYCN, IL5, AR, SHH, WNT2, KLK3, HOXD9, PDE4D, G0S2, RARA, S100A6, URGCP, NR2F1, TMED7, CDKN3,
IGFBP5, CSF2, VIM, HMGB1, ACHE, TRAF2, HAMP, IL6, CSF3, NFKB1, TYMS, TICAM2, PARP1, RAB3GAP1, ALOX5, GSTK1, SLC22A1, CIB1, IGF2, PTPN6, RUNX1, PIK3CA, TMPRSS6, HOXA5, EGF,
PADI4, RNU1-4, NFE2L2, SLC12A9, KDM1A, PLA2G1B, PML, CDK1, CHKA, JUND, FABP3, SLC51B, ILDR1, PTPN22, FADD, SF3B1, BCHE, CDK2, CYCS, MUC4, CXADR, TRAF1, ALDH1A3, RB1, TRIM16,
STC2, IL3, NOS3, NOD1, KIT, FUT4, KLF2, RARB, CCL2, PSMD9, TBX3, TOP2B, PRTN3, YWHAZ, TERT, FANCB, CX3CL1, CD55, ZBTB16, SLCO6A1, TSLP, THPO, S100A4, TH, MMP9,
XPR1, CDK10, CSF1, IL15, GGH, BLZF1, PKN1, CRIPTO, IL7, ABCB7, TNF, MED27, F9, CDKN1B, CDKN1A
